Organism: Rattus norvegicus
Source: Gene Ontology annotations
Aspect: biological process
Evidence codes: ISO sequence orthology

Genes annotated directly: acts upstream of or within, ISO (7):
Fgfr2, Il6, Nkx3-1, Pdgfb, Fgf10, Shh, Tnf

GO term: epithelial cell proliferation involved in salivary gland morphogenesis
The multiplication or reproduction of epithelial cells of the submandibular salivary gland, resulting in the expansion of a cell population and the shaping of the gland.
Identifier: GO:0060664
Parent terms: is a epithelial cell proliferation; part of salivary gland morphogenesis
